NONMMUG010732
Mus musculus, miEAA, NPInter mature

microRNAs (2):
mmu-miR-185-5p, mmu-miR-433-3p
